Disease: spermatogenic failure 22
Species: Rattus norvegicus
Database: Alliance of Genome Resources disease annotations
Description: A spermatogenic failure that is characterized by autosomal recessive inheritance of spermatocyte maturation arrest resulting in azoospermia that has material basis in mutation in the MEIOB gene on chromosome 16p13.
Identifier: DOID:0070177
Synonyms: SPGF22
Parent terms: is a autosomal recessive disease; is a spermatogenic failure; is a azoospermia
Evidence codes: IEA electronic annotation

Associated genes (1):
- Meiob (meiosis specific with OB-fold): implicated via orthology, IEA based on MEIOB (Hsa)
